Gene set: Lung NCI-H322M BTO:0004182 NCIH322M NCI60
Species: Homo sapiens
Database: Enrichr library ProteomicsDB 2020
Set type: proteins with high abundance in a cell line or tissue by mass spectrometry
Resource: https://www.proteomicsdb.org/

Genes (228):
KRT13, SPRR1B, SMYD3, EVI5, AHDC1, MANSC1, SRSF8, SPTBN2, BARD1, TUBGCP5, MZT1, AKR1C2, DHX15, TRIP11, TANC1, BCOR, PCGF3, CDCA3, DNAJA2, SH2D3A, GSTT1, BSPRY, ERGIC2, ITCH, AFAP1L2,
TNRC18, ADAT1, EIF3L, LAMB3, STARD13, CAPN2, SCIN, AHNAK2, CAPNS1, C17orf75, STRAP, PGD, GSR, RHPN2, PLEK2, RPAP2, DNM1L, CAST, CTNNBIP1, HOMER3, AMOTL1, CBFA2T2, PTGR1, IFT27, PSMD2,
NQO1, MCM8, ME1, CPNE1, PIR, XDH, CHKA, TXN, IPO4, SULT2B1, PYROXD1, RBL1, AP4S1, REST, PSMA2, TP53I3, AGR2, BCAR1, TMEM102, PKLR, RAD51AP1, BAIAP2L1, MB, TWF1, LAMA5,
CEP250, DMD, YWHAZ, PANK3, PLS1, WDR1, AKAP10, DTD2, GALE, TTC21B, LYST, TRIM16, CES1, WDR73, LARP6, INPP4B, FNTB, NUCLEOLIN, POLI, SULT1A3, PNMA1, TKT, BAG3, SQSTM1, EIF2S1,
FEZ2, KRT7, SIK2, LBH, FYCO1, FKBP2, EVPL, AP1S3, TPCN1, CASZ1, EPS8L1, MAPK13, ERO1A, PSMC4, OTUB1, EPN3, EPS8, NOTCH3, LHPP, CSPP1, GFUS, RBMS1, KRT15, KYNU, PLXNA2,
METAP2, USP40, NHLRC2, GCLM, SAPCD2, SLC7A6OS, ARHGAP39, AKAP9, PDE4DIP, EIF6, SACK1H, FAIM, TRERF1, G6PD, NOL3, YPEL5, EIF5, SH3RF1, SCEL, LDHB, SPA17, GPATCH2, LAMA3, PKP2, SBDS,
NAA38, RIN1, DHX32, SNX14, CTNND1, PACSIN3, COMT, LMTK2, CCND1, PTRHD1, SREBF2, CEP164, LATS1, GLRX3, EIF3I, PSMB3, EIF3M, SFN, FCER1G, STK3, GPN2, WDR89, BOLA2B, ZNF185, UGDH,
TATDN3, KDM6A, IRF2BPL, NDRG3, KRT19, PPL, MED19, PHF21A, NUDT14, TYW5, LAMC2, TNRC6C, TACC2, CAPN1, MTHFSD, CPEB4, PSMC6, CBX6, EFEMP1, KRT4, XYLB, CLIC3, ALDOA, MPLKIP, DYNC2I2,
TRMT61A, GCLC, ALDH3A1, CCT5, NDEL1, CREG1, FAAP100, PLEKHA7, WDR20, TJP3, FOXJ2, SHTN1, SESTD1, RPS27A, EFHD1, TXNRD1, ZBTB2, EPC1, TXNDC9, ITGB8, SCAND1, ATIC, SNCG, MDK, TBX3,
RPRD1B, ARMC7, GTF2IRD1
